GO term: V(D)J recombination
Species: Macaca mulatta
Database: Gene Ontology annotations
Description: The process in which immune receptor V, D, and J, or V and J gene segments, depending on the specific receptor, are recombined within a single locus utilizing the conserved heptamer and nonomer recombination signal sequences (RSS).
Identifier: GO:0033151
Synonyms: V(D)J joining; V-D-J joining; V-D-J recombination; V-J joining; V-J recombination
Parent terms: is a somatic diversification of immune receptors via germline recombination within a single locus
Child terms with annotated genes: immunoglobulin V(D)J recombination (9)
Aspect: biological process
Evidence codes: IBA biological aspect of ancestor; IEA electronic annotation

Genes annotated directly (4):
- RAG2 (recombination activating 2): involved in, IBA; IEA
- DCAF1 (DDB1 and CUL4 associated factor 1): involved in, IEA
- RAG1 (recombination activating 1): involved in, IBA; IEA
- LIG4 (DNA ligase 4): involved in, IEA

Further genes annotated to more specific terms (8):
- CYREN (cell cycle regulator of NHEJ)
- NHEJ1 (non-homologous end joining factor 1)
- PRKDC (protein kinase, DNA-activated, catalytic subunit)
- SMC2 (structural maintenance of chromosomes 2)
- SMC4 (structural maintenance of chromosomes 4)
- TCF3 (transcription factor 3)
- XRCC4 (X-ray repair cross complementing 4)
- YY1 (YY1 transcription factor)
